Phenotype: Schizophrenia
Species: Homo sapiens
Database: Human Phenotype Ontology gene annotations
Description: A mental disorder characterized by a disintegration of thought processes and emotional responsiveness. It most commonly manifests as auditory hallucinations, paranoid or bizarre delusions, or disorganized speech and thinking. It is accompanied by significant social or occupational dysfunction. The onset of symptoms typically occurs in young adulthood, with a global lifetime prevalence of about 1%. This term is not a helpful parent term to describe abnormal experiences.
Identifier: HP:0100753
Parent terms: is a Diagnostic behavioral phenotype

Genes with this phenotype in their diseases (61):
- GP1BB (glycoprotein Ib platelet subunit beta): 22q11.2 deletion syndrome (ORPHA:567, occasional)
- KRT83 (keratin 83): Monilethrix (ORPHA:573, occasional)
- ARSA (arylsulfatase A): Metachromatic leukodystrophy, adult form (ORPHA:309271, occasional)
- NRXN1 (neurexin 1): schizophrenia 17 (OMIM:621407, 1/1)
- HIRA (histone cell cycle regulator): 22q11.2 deletion syndrome (ORPHA:567, occasional)
- TPM2 (tropomyosin 2): congenital myopathy 23 (OMIM:609285, 2/8)
- DNMT3A (DNA methyltransferase 3 alpha): Tatton-Brown-Rahman syndrome (ORPHA:404443, occasional)
- TUBG1 (tubulin gamma 1): 15q11.2 microdeletion syndrome (ORPHA:261183, occasional)
- ZBTB20 (zinc finger and BTB domain containing 20): Primrose syndrome (OMIM:259050, 1/6)
- APOL2 (apolipoprotein L2): schizophrenia (OMIM:181500)
- ATP2A2 (ATPase sarcoplasmic/endoplasmic reticulum Ca2+ transporting 2): Darier disease (OMIM:124200)
- ATG7 (autophagy related 7): spinocerebellar ataxia, autosomal recessive 31 (OMIM:619422, 1/12)
- CHRNA7 (cholinergic receptor nicotinic alpha 7 subunit): 15q13.3 microdeletion syndrome (ORPHA:199318, occasional)
- EIF4G1 (eukaryotic translation initiation factor 4 gamma 1): Hereditary late-onset Parkinson disease (ORPHA:411602, very rare)
- MT-TE (mitochondrially encoded tRNA glutamic acid): Myopathy and diabetes mellitus (ORPHA:2596, very rare)
- NKX2-1 (NK2 homeobox 1): Brain-lung-thyroid syndrome (ORPHA:209905, very rare)
- MTHFR (methylenetetrahydrofolate reductase): schizophrenia (OMIM:181500)
- KRT86 (keratin 86): Monilethrix (ORPHA:573, occasional)
- NIPA2 (NIPA magnesium transporter 2): 15q11.2 microdeletion syndrome (ORPHA:261183, occasional)
- NIT1 (nitrilase 1): brain small vessel disease 4 (OMIM:621313, 1/1)
- FLI1 (Fli-1 proto-oncogene, ETS transcription factor): Jacobsen syndrome (ORPHA:2308, occasional)
- CHI3L1 (chitinase 3 like 1): schizophrenia (OMIM:181500)
- CNTNAP2 (contactin associated protein 2): cortical dysplasia-focal epilepsy syndrome (OMIM:610042, 1/1)
- JMJD1C (jumonji domain containing 1C): 22q11.2 deletion syndrome (ORPHA:567, occasional)
- GJA5 (gap junction protein alpha 5): chromosome 1q21.1 deletion syndrome (OMIM:612474)
- DISC2 (disrupted in schizophrenia 2): schizophrenia (OMIM:181500)
- VPS35 (VPS35 retromer complex component): Hereditary late-onset Parkinson disease (ORPHA:411602, very rare)
- ARVCF (ARVCF delta catenin family member): 22q11.2 deletion syndrome (ORPHA:567, occasional)
- UFD1 (ubiquitin recognition factor in ER associated degradation 1): 22q11.2 deletion syndrome (ORPHA:567, occasional)
- MED12 (mediator complex subunit 12): Lujan-Fryns syndrome (ORPHA:776, occasional)
- HTR2A (5-hydroxytryptamine receptor 2A): schizophrenia (OMIM:181500)
- DNAJC13 (DnaJ heat shock protein family (Hsp40) member C13): Hereditary late-onset Parkinson disease (ORPHA:411602, very rare)
- SEC24C (SEC24 homolog C, COPII component): 22q11.2 deletion syndrome (ORPHA:567, occasional)
- RTN4R (reticulon 4 receptor): schizophrenia (OMIM:181500)
- KRT81 (keratin 81): Monilethrix (ORPHA:573, occasional)
- ABCB7 (ATP binding cassette subfamily B member 7): X-linked sideroblastic anemia and spinocerebellar ataxia (ORPHA:2802, very rare); X-linked sideroblastic anemia with ataxia (OMIM:301310, 1/1)
- SNCA (synuclein alpha): Hereditary late-onset Parkinson disease (ORPHA:411602, very rare)
- SHANK3 (SH3 and multiple ankyrin repeat domains 3): schizophrenia 15 (OMIM:613950, 4/4)
- COMT (catechol-O-methyltransferase): 22q11.2 deletion syndrome (ORPHA:567, occasional)
- RREB1 (ras responsive element binding protein 1): 22q11.2 deletion syndrome (ORPHA:567, occasional)
- PSAP (prosaposin): Metachromatic leukodystrophy, adult form (ORPHA:309271, occasional)
- TBX1 (T-box transcription factor 1): 22q11.2 deletion syndrome (ORPHA:567, occasional); DiGeorge syndrome (OMIM:188400, 7/31)
- CAT (catalase): Acatalasemia (ORPHA:926, very rare)
- RBM12 (RNA binding motif protein 12): schizophrenia 19 (OMIM:617629, 9/26)
- NIPA1 (NIPA magnesium transporter 1): 15q11.2 microdeletion syndrome (ORPHA:261183, occasional)
- SYN2 (synapsin II): schizophrenia (OMIM:181500)
- GIGYF2 (GRB10 interacting GYF protein 2): Hereditary late-onset Parkinson disease (ORPHA:411602, very rare)
- AMACR (alpha-methylacyl-CoA racemase): Congenital bile acid synthesis defect type 4 (ORPHA:79095, occasional)
- SLC1A1 (solute carrier family 1 member 1): Dicarboxylic aminoaciduria (ORPHA:2195, occasional)
- MSTO1 (misato mitochondrial distribution and morphology regulator 1): mitochondrial myopathy-cerebellar ataxia-pigmentary retinopathy syndrome (OMIM:617675); Mitochondrial myopathy-cerebellar ataxia-pigmentary retinopathy syndrome (ORPHA:502423, occasional)
- PRODH (proline dehydrogenase 1): schizophrenia 4 (OMIM:600850, 4/4); hyperprolinemia type 1 (OMIM:239500); Hyperprolinemia type 1 (ORPHA:419, occasional)
- DAOA (D-amino acid oxidase activator): schizophrenia (OMIM:181500)
- FTSJ1 (FtsJ RNA 2'-O-methyltransferase 1): intellectual developmental disorder, X-linked 9 (OMIM:309549, 1/14)
- GJA8 (gap junction protein alpha 8): chromosome 1q21.1 deletion syndrome (OMIM:612474)
- SETD1A (SET domain containing 1A, histone lysine methyltransferase): neurodevelopmental disorder with speech impairment and dysmorphic facies (OMIM:619056, 1/15)
- LRRK2 (leucine rich repeat kinase 2): Hereditary late-onset Parkinson disease (ORPHA:411602, very rare)
- DRD3 (dopamine receptor D3): schizophrenia (OMIM:181500)
- GBA1 (glucosylceramidase beta 1): Hereditary late-onset Parkinson disease (ORPHA:411602, very rare)
- ZDHHC9 (zDHHC palmitoyltransferase 9): Lujan-Fryns syndrome (ORPHA:776, occasional)
- UPF3B (UPF3B regulator of nonsense mediated mRNA decay): Lujan-Fryns syndrome (ORPHA:776, occasional)
- DSG4 (desmoglein 4): Monilethrix (ORPHA:573, occasional)

Genes in whose patients this phenotype was looked for and not seen (2):
- SLC12A2 (solute carrier family 12 member 2): hearing loss, autosomal dominant 78 (OMIM:619081, 0/8)
- WFS1 (wolframin ER transmembrane glycoprotein): Wolfram-like syndrome (OMIM:614296, 0/3)
